Organism: Mus musculus
Source: miEAA, KEGG mature

microRNAs (230):
mmu-miR-709, mmu-miR-188-3p, mmu-miR-129-1-3p, mmu-miR-1955-3p, mmu-miR-200b-3p, mmu-miR-466e-5p, mmu-miR-139-5p, mmu-miR-451a, mmu-miR-511-5p, mmu-miR-92a-2-5p, mmu-miR-466f, mmu-miR-466a-3p, mmu-miR-875-5p, mmu-miR-200a-3p, mmu-miR-503-5p, mmu-miR-497a-5p, mmu-miR-129-2-3p, mmu-miR-297b-5p, mmu-miR-291b-3p, mmu-miR-3572-3p, mmu-miR-489-3p, mmu-miR-141-3p, mmu-miR-340-5p, mmu-miR-3095-5p, mmu-miR-199a-5p,
mmu-miR-200c-3p, mmu-miR-3064-5p, mmu-miR-204-5p, mmu-miR-3475-3p, mmu-miR-363-5p, mmu-miR-466d-5p, mmu-miR-223-3p, mmu-miR-24-3p, mmu-miR-466f-3p, mmu-miR-34b-5p, mmu-miR-292a-5p, mmu-miR-134-5p, mmu-miR-883a-3p, mmu-miR-297c-5p, mmu-miR-5125, mmu-miR-466j, mmu-miR-298-5p, mmu-miR-377-3p, mmu-miR-3098-3p, mmu-miR-466f-5p, mmu-miR-5110, mmu-miR-362-3p, mmu-miR-29b-2-5p, mmu-miR-29c-3p, mmu-miR-466p-3p,
mmu-miR-466i-3p, mmu-miR-129-5p, mmu-miR-669m-5p, mmu-miR-19b-3p, mmu-miR-1b-5p, mmu-miR-466a-5p, mmu-miR-449a-5p, mmu-miR-467g, mmu-miR-669m-3p, mmu-miR-665-3p, mmu-miR-467f, mmu-miR-669h-3p, mmu-miR-295-3p, mmu-miR-466b-3p, mmu-miR-30b-3p, mmu-miR-3473d, mmu-miR-133a-3p, mmu-miR-3106-5p, mmu-miR-3085-3p, mmu-miR-367-3p, mmu-miR-142a-3p, mmu-miR-324-3p, mmu-miR-297a-5p, mmu-miR-3090-3p, mmu-miR-466m-5p,
mmu-miR-23b-3p, mmu-miR-669k-3p, mmu-miR-155-3p, mmu-miR-345-3p, mmu-miR-296-3p, mmu-miR-351-5p, mmu-miR-466k, mmu-miR-3097-5p, mmu-miR-3471, mmu-miR-881-3p, mmu-miR-302a-3p, mmu-miR-466e-3p, mmu-miR-5119, mmu-miR-146b-5p, mmu-miR-1187, mmu-miR-155-5p, mmu-miR-125a-5p, mmu-miR-302d-3p, mmu-miR-467a-5p, mmu-miR-466m-3p, mmu-miR-7b-5p, mmu-miR-1192, mmu-miR-150-5p, mmu-miR-125b-5p, mmu-miR-182-5p,
mmu-miR-3473c, mmu-miR-380-3p, mmu-miR-193b-3p, mmu-miR-3074-2-3p, mmu-miR-181b-5p, mmu-miR-1894-5p, mmu-miR-1936, mmu-miR-146a-5p, mmu-miR-291a-3p, mmu-miR-9-5p, mmu-miR-105, mmu-miR-20b-5p, mmu-miR-149-5p, mmu-miR-146a-3p, mmu-miR-329-3p, mmu-miR-29b-1-5p, mmu-miR-1198-5p, mmu-miR-466l-3p, mmu-miR-297b-3p, mmu-miR-362-5p, mmu-miR-21a-5p, mmu-miR-3068-5p, mmu-miR-1949, mmu-miR-19a-3p, mmu-miR-5114,
mmu-miR-466c-3p, mmu-miR-193a-3p, mmu-miR-466d-3p, mmu-miR-546, mmu-miR-669f-3p, mmu-miR-3078-5p, mmu-miR-302b-3p, mmu-miR-16-5p, mmu-miR-145a-5p, mmu-miR-326-3p, mmu-miR-466l-5p, mmu-miR-434-3p, mmu-miR-378a-3p, mmu-miR-15a-5p, mmu-miR-126a-5p, mmu-miR-34a-5p, mmu-miR-214-3p, mmu-miR-495-3p, mmu-miR-3082-5p, mmu-miR-93-5p, mmu-miR-2136, mmu-miR-541-5p, mmu-miR-1199-5p, mmu-miR-143-3p, mmu-miR-3102-3p,
mmu-miR-203-3p, mmu-miR-106b-5p, mmu-miR-674-5p, mmu-miR-301b-3p, mmu-miR-450b-5p, mmu-miR-804, mmu-miR-136-5p, mmu-miR-151-5p, mmu-miR-429-3p, mmu-miR-20a-5p, mmu-miR-216a-5p, mmu-miR-1306-5p, mmu-miR-466h-5p, mmu-miR-466p-5p, mmu-miR-511-3p, mmu-miR-3089-5p, mmu-miR-17-5p, mmu-let-7e-5p, mmu-miR-290a-5p, mmu-miR-871-5p, mmu-miR-335-3p, mmu-miR-466i-5p, mmu-miR-144-3p, mmu-miR-883b-3p, mmu-miR-425-5p,
mmu-miR-466n-5p, mmu-miR-30e-5p, mmu-miR-3057-3p, mmu-miR-544-5p, mmu-miR-3077-3p, mmu-miR-3087-3p, mmu-miR-130b-3p, mmu-miR-3097-3p, mmu-miR-717, mmu-miR-1195, mmu-miR-342-5p, mmu-miR-3082-3p, mmu-miR-759, mmu-miR-27a-3p, mmu-miR-26a-5p, mmu-miR-466n-3p, mmu-miR-876-5p, mmu-miR-3110-5p, mmu-miR-23a-3p, mmu-miR-106a-5p, mmu-miR-466o-3p, mmu-miR-101a-3p, mmu-miR-290a-3p, mmu-miR-5127, mmu-miR-124-3p,
mmu-miR-376b-3p, mmu-miR-1a-3p, mmu-miR-376c-3p, mmu-miR-216b-5p, mmu-miR-199a-3p, mmu-miR-697, mmu-miR-195a-5p, mmu-miR-1904, mmu-miR-5135, mmu-miR-1941-5p, mmu-miR-375-3p, mmu-miR-31-5p, mmu-miR-679-5p, mmu-miR-292a-3p, mmu-miR-706, mmu-miR-3105-3p, mmu-miR-294-3p, mmu-let-7b-5p, mmu-miR-210-3p, mmu-miR-181a-5p, mmu-miR-505-5p, mmu-miR-509-5p, mmu-miR-468-3p, mmu-miR-29b-3p, mmu-miR-539-3p,
mmu-miR-466g, mmu-miR-1896, mmu-miR-5133, mmu-miR-330-5p, mmu-miR-381-3p

microRNA set: Toxoplasmosis
